# ZNF561 (zinc finger protein 561)

Organism: Homo sapiens
Source: TFLink, small- and large-scale evidence

Targets (750):
AARS2, ABCA2, ABCA5, ABCF3, ABHD13, ABHD8, ACOT11, ACP2, ACTL6A, ACTR3, ADAMTSL4, ADAP2, ADAT1, ADAT2, ADCK5, ADPRHL1, ADRM1, AGK, AKAP17A, AKR1B1, AKT3, ALG1, ALG10, ALG10B, ALG12,
ALG5, AMDHD1, AMOTL1, ANGPTL6, ANKLE2, ANKRD16, ANO8, AP1G1, AP2A1, AP3S2, APBA3, APBB2, APC2, ARB2A, ARHGAP1, ARHGEF10, ARK2N, ARMH3, ASAP2, ASIC1, ATAD3A, ATL1, ATP5PB, ATXN7, ATXN7L3B,
AURKAIP1, AVPI1, B4GAT1, BANP, BATF3, BAX, BAZ2A, BBS10, BEND3, BEND6, BICD1, BLTP3A, BMI1, BMP8A, BMS1, BORCS5, BPHL, BRD2, BRF2, BRWD1, C11orf68, C17orf75, C1QL4, C6orf52, C8orf82,
CA13, CABLES2, CACFD1, CACNA1A, CACNA1G, CACNB2, CACNG2, CACNG8, CALM1, CALM2, CALM3, CAMKK1, CAPZA2, CASP8, CASTOR3P, CASZ1, CAV1, CBLL1, CBX4, CCAR2, CCDC159, CCDC192, CCDC38, CCDC59, CCDC88A,
CCNC, CCNE1, CCNI, CCNY, CCT8, CD2AP, CDC42SE1, CDCA4, CDK11A, CDK4, CDK5RAP2, CDKL1, CDKN2C, CEACAM7, CENPP, CENPT, CEP170, CEP41, CEP85L, CERCAM, CFAP144, CFAP263, CFAP52, CFAP74, CFL1,
CHCHD3, CHD2, CHD3, CHFR, CHLSN, CHMP7, CHST11, CLCN3, CLCN7, CLN3, CLN6, CLPP, CLPSL2, CLUH, CMSS1, CMTR2, CNIH3, CNOT1, CNOT3, COIL, COL4A1, COL4A2, COL4A5, COL4A6, COPS7A,
COQ7, COX16, COX7A2, CPEB4, CREB3, CREBL2, CRELD2, CREM, CRKL, CRTC1, CSTB, CTNND2, CTSA, CTTN, CUEDC2, CUL2, CUL4A, CYP2E1, CYTH1, DAXX, DCLK1, DCTN4, DDX54, DENR, DHDDS,
DHRS12, DHX16, DLC1, DLST, DMAP1, DNAJB6, DNAJC25, DNAJC25-GNG10, DNAJC6, DOC2A, DPH7, DPP9, DPY19L1, DPY19L4, DPYSL2, DRAP1, DRC8, DRG2, DST, DTD1, DUSP5, DYNC2I2, DYNLL1, EBF3, ECI1,
EGLN2, EIF2B5, EIF4E2, ELAVL1, ELK4, EMG1, EML2, ENDOG, ENDOV, ENPP3, EPS8, ERF, FAF1, FAHD1, FAM133B, FANCA, FANCE, FARP1, FAT3, FBH1, FBXO27, FBXO31, FBXW8, FGF19, FHIP1A,
FKBP4, FLT3LG, FMR1, FOXD1, FOXRED2, FRA10AC1, FSTL3, FXYD3, FZD1, FZD5, GAA, GABPB1, GABPB2, GADD45G, GAMT, GARNL3, GARRE1, GCSH, GEMIN7, GFRA3, GIPC1, GLI3, GMEB2, GNB2, GOLGA3,
GORASP2, GPC6, GPR146, GRAMD1C, GRIN3B, GSTCD, GTPBP3, H1-10, H4C1, HAGH, HAUS5, HDAC4, HDDC3, HDGF, HEMK1, HERC5, HEXA, HEXD, HIRA, HLA-DMA, HMGN2, HMGXB3, HNRNPU, HOXB5, HOXB9,
HPS1, HROB, HS6ST3, HSF2BP, HSP90AA1, HTR5A, HUS1, IBA57, IFI44L, IFT52, IGFL4, IMPDH1, ING5, INTS12, INTS2, IPO4, IRF9, ISLR2, ISM1, ISOC1, IST1, ISY1, ITGB1, ITGB5, ITSN1,
IZUMO4, JMJD4, JOSD2, KAT6A, KATNB1, KCNB1, KCNH1, KCNH3, KCNK1, KDM3A, KDM7A, KIAA0513, KIAA1586, KLHDC8B, KLLN, KMT2A, KMT2C, KMT2E, KMT5B, KPNA1, KRAS, KRT8, KSR2, L3MBTL1, LAMP1,
LDAF1, LHFPL5, LIG1, LIG4, LIMS1, LINGO1, LLGL2, LMAN2, LMNB1, LRP12, LRP6, LRRC49, LRRD1, LRRK2, LTBP4, LUC7L, LUZP1, LYSMD1, MAFG, MAML3, MAN2A2, MANBAL, MAP1LC3B, MAP3K11, MAP4K5,
MARCHF8, MARK4, MBIP, MBOAT1, MCF2L, MCM3, MED12L, MED13, MED18, MED23, MEF2A, MEF2D, MET, METTL25, METTL3, MFAP3L, MFNG, MGAT1, MIR9-1HG, MNAT1, MNS1, MOB3A, MRPL3, MRPL38, MRPL39,
MRPL40, MRPL54, MRPS14, MRPS23, MRPS31, MRPS34, MT2A, MTF2, MTG1, MTHFD1L, MTUS1, MUS81, MYNN, NADK2, NAGPA, NAMPT, NAT9, NBPF1, NCAM1, NDC1, NDUFAF1, NEURL2, NFIB, NFKBIB, NHS,
NKAPD1, NOL8, NOP16, NOTCH1, NPAS3, NPTN, NR1H3, NR2F1, NSFL1C, NSMCE4A, NUB1, NUBPL, NUCKS1, NUDCD3, NUF2, NUS1, NUTF2, OAT, ODAD1, OGFOD3, OSBP2, OTUD7B, PAFAH1B1, PAFAH1B3, PAK1IP1,
PARP6, PCBD2, PCBP2, PCED1A, PCID2, PDCD5, PDE12, PDE4DIP, PDE8A, PDIK1L, PDXDC1, PDXK, PDZD2, PDZD7, PEMT, PEX3, PGAM5, PGBD5, PGF, PGGT1B, PHB2, PHLDA1, PHLDA3, PHYH, PHYHIP,
PIGL, PIGP, PIH1D2, PIM1, PIP4K2B, PIPOX, PITPNM1, PITX1, PITX3, PKM, PLCXD1, PLK3, PNMA2, PNMT, PNRC1, POC5, POFUT2, POLDIP2, POLR2C, POLR2I, POLR3B, POLR3C, POU2F2, PPHLN1, PPIP5K2,
PPM1H, PPP1R16A, PPP4C, PPP4R3A, PPP6R3, PRC1, PRCC, PRDM15, PREX1, PRH1, PROCA1, PRPF18, PRR14, PRR4, PRSS27, PSMB1, PSMB8, PSMB9, PSMG1, PTEN, PTOV1, PTPA, PTPN2, PTPRS, PTTG1IP,
PURB, PVALB, PXK, PYCR2, R3HCC1, RAB4A, RABEP1, RAI14, RANBP1, RANBP9, RAPGEF3, RBBP7, RBIS, RBM17, RBPJ, RCAN1, RCOR1, RCOR3, RERE, REX1BD, REXO4, RFTN1, RFX1, RGS5, RGS7,
RITA1, RNASEH2A, RNF103, RNF115, RNF185, RNF38, RNF43, RNPC3, RPA3, RPL27, RPL29, RPL37, RPL6, RPS26, RRP15, RRP1B, RSAD1, RSPH3, RUNX1, RUNX3, SAMD11, SAMD4B, SATB2, SCN4B, SCNM1,
SCYL1, SCYL3, SDAD1, SDCCAG8, SDHAF3, SEC11A, SEC13, SEC14L1, SEC22B, SEC23B, SEC24B, SELENOH, SEMA6A, SEMA7A, SETD1A, SF3A3, SFSWAP, SGK1, SH2B1, SH2D5, SH3BGRL3, SHB, SHKBP1, SIRT2, SLC16A10,
SLC25A4, SLC25A6, SLC2A4RG, SLC31A2, SLC33A1, SLC35H1, SLC38A12, SLC39A3, SLC44A1, SLC48A1, SLCO4A1, SLFN11, SLX9, SMARCD2, SMARCD3, SMG7, SMIM12, SMIM8, SNAP47, SNAPC5, SNAPIN, SOAT1, SOD2, SPNS1, SPRYD4,
SRGAP1, SRGAP3, SRRM2, SRSF9, SSBP1, STK4, STMND1, STOML1, STUM, STX18, STX4, STX8, SYNPO2, TAF5L, TANK, TAOK2, TARBP1, TARS2, TAS2R14, TASOR2, TATDN2, TBC1D2, TBCB, TBP, TBPL1,
TCF7, TDRD7, TDRP, TEF, TEFM, TENM3, TFDP1, TGIF2, THAP10, THUMPD3, TIAM2, TIGD1, TIGD6, TIMM22, TIMM50, TJP3, TLE6, TLK2, TLN1, TMCC2, TMEM101, TMEM131, TMEM134, TMEM179B, TMEM219,
TMEM222, TMEM259, TMEM41A, TMEM63A, TMEM9, TMEM94, TNRC6B, TOP3B, TP53BP2, TPK1, TRABD2B, TRIM45, TRMO, TRMT2A, TSC22D1, TSFM, TSPAN9, TTC3, TTC33, TTI2, TTLL12, TTLL7, TUBGCP2, TUBGCP5, TUFM,
TXNRD1, TYMS, UBA52, UBAP2, UBE2I, UBE2Q1, UBTF, UIMC1, UMAD1, URB2, USP12, USP22, USP31, USP42, VASP, VGF, VIRMA, VMA12, VPS13B, VPS16, VPS26C, VPS28, VPS33A, VPS50, VPS51,
VPS72, WDR24, WDR70, WDR74, WDR77, WIZ, WTAP, WTIP, XKR6, XTBD1, YAF2, YAP1, YTHDF1, YWHAB, ZBED8, ZBTB45, ZC3HC1, ZER1, ZHX3, ZKSCAN4, ZNF136, ZNF181, ZNF227, ZNF256, ZNF304,
ZNF408, ZNF43, ZNF501, ZNF511, ZNF511-PRAP1, ZNF518A, ZNF540, ZNF549, ZNF566, ZNF587B, ZNF596, ZNF608, ZNF609, ZNF646, ZNF652, ZNF668, ZNF689, ZNF700, ZNF787, ZNF808, ZNF821, ZNF850, ZNF92, ZNFX1, ZSWIM9
